Set: Hs 683
Species: Homo sapiens
Database: Enrichr library DepMap WG CRISPR Screens Broad CellLines 2019
Set type: genes whose CRISPR knockout reduces the fitness of a cancer cell line
Resource: https://depmap.org/

Genes (345):
AAAS, ABT1, ACACA, ACTR3, ACTR5, ADCY3, AHCYL1, AIP, AKR7A3, ALG12, AMY2A, ANKS6, AP1G1, ARF1, ARF6, ARID2, ARL8B, ARMH3, ASB6, ASNS, ATG4B, ATP1B3, ATP2B1, ATP5MC2, ATP5PB,
ATXN10, B3GNT4, BAG2, BAZ1B, BBLN, BCCIP, BLOC1S3, BORCS7, BPTF, BRD2, BTAF1, C10orf95, C12orf56, C19orf25, C1orf74, C3orf38, CAMLG, CCDC144NL, CCDC6, CCDC78, CCND3, CD2BP2, CDC25A, CDC25B, CDK4,
CDRT15P3, CENPO, CENPP, CENPU, CEP135, CEP55, CEP68, CEP97, CGGBP1, CHTF18, CIAO2A, CIT, CKAP2, CLCC1, CNEP1R1, CNTNAP1, COIL, COPS9, COQ7, COX11, COX18, CPAP, CPD, CRK, CS,
CSDE1, CSH2, CTAGE1, CTDNEP1, CYFIP1, DAXX, DCAF4, DDN, DDRGK1, DDX19B, DDX39B, DERL2, DLG5, DLK2, DOCK7, DPPA2, DPPA5, DROSHA, DTX2, EAF1, EFR3A, EGLN2, EIF3J, EIF4E2, EIF5AL1,
ELMO2, ELOVL1, EPHA3, ESCO2, ESPN, EXTL2, FABP5, FANCF, FBXO42, FBXW11, FEM1A, FLII, FOSL1, FOXM1, FPGS, FRG2C, GAB1, GATAD2A, GATC, GGNBP2, GNAI2, GPAT2, GPHRA, GTF2F1, GTF2H2,
GTF2I, GTF3C3, H2BC21, H3-3B, H3C11, H3C3, HCRTR1, HERC2, HHEX, HNRNPA1L2, HNRNPA2B1, HNRNPF, HOMER3, HS6ST1, HSD3B1, HSPB7, IGSF3, IL17D, INTS12, ITGAV, ITGB5, JOSD1, JUN, JUNB, KCNC4,
KDSR, KIAA1143, KIF2C, KLHL40, KMT2D, KRT17, KRTAP10-9, KRTAP9-4, LCMT1, LIMS1, LINC02875, LMNA, LRWD1, LSM10, LSMEM2, LST1, LTB4R2, LTBP3, LUC7L2, LYRM2, LYZL4, MAD2L1BP, MAP2K7, MARCKSL1, MET,
MICB, MIMS1, MINDY2, MRGPRX1, MSL1, MTRNR2L1, MYB, MYD88, NAGLU, NANOG, NCOA4, NEK6, NEUROG3, NMNAT1, NPIPA5, NPM3, NR0B2, NSD1, NSMCE4A, NSUN4, NUDCD2, NUP58, ODR4, OGFOD1, OR10C1,
OR7G2, OVCA2, P3H4, PABIR1, PARN, PBRM1, PDCD6IP, PDS5B, PEF1, PER2, PFDN4, PHF13, PHF23, PI4KB, PIK3CD, PIP5K1A, PKN2, PNRC2, PODXL, POLQ, POLR1G, PPME1, PPP2R2A, PRAMEF5, PRDX1,
PRP4K, PRPF39, PSME3, PSPC1, PTMA, PTTG1, PUM1, PXN, QKI, RAB10, RAB26, RANBP1, RAP2A, RBFOX2, RBM27, RBM33, RBPJ, RBSN, RBX1, RFFL, RHEB, RNASEH2A, RNASEH2B, RNF181, RNF41,
RPL22L1, RSAD1, SAR1A, SCAF4, SETDB2, SFR1, SGCE, SGO2, SGPP1, SHOC2, SLC25A28, SLC26A8, SLC33A1, SLC35D1, SLC35G6, SLC4A5, SLX9, SMAGP, SMARCA4, SMARCA5, SMARCC1, SMARCC2, SMG8, SMUG1, SMURF2,
SNAP29, SNRPB2, SOS1, SOX15, SP2, SP3, SPAG5, SPDYE1, SPICE1, SREBF1, STAMBP, STN1, STRA13, SYNCRIP, TAF1A, TAX1BP1, TBC1D28, TBL1XR1, TEAD1, TEPSIN, TIGD1, TIPARP, TM2D1, TM2D2, TM2D3,
TMA7, TMEM97, TMUB2, TNPO1, TPTE, TRIO, TRMT10C, TRNAU1AP, TSC22D2, TUBA4A, TUSC2, TVP23C, TYMS, TYW1B, UBALD1, UBE2C, UMPS, UPF3A, USH1G, UXS1, VCL, VENTX, VPS36, VPS72, WASHC2C,
WBP1L, WDR83, WDR83OS, WDTC1, WRAP53, YAP1, YJEFN3, ZBTB39, ZBTB7A, ZC3H11A, ZC3H7A, ZC3HC1, ZDHHC16, ZFP36L1, ZFP57, ZFR, ZNF174, ZNF33B, ZNF593, ZPBP2
